GO term: valine-tRNA ligase activity
Species: Sus scrofa
Database: Gene Ontology annotations
Description: Catalysis of the reaction: L-valine + ATP + tRNA(Val) = L-valyl-tRNA(Val) + AMP + diphosphate + 2 H+.
Identifier: GO:0004832
Synonyms: valyl-tRNA synthetase activity
Parent terms: is a aminoacyl-tRNA ligase activity
Aspect: molecular function
Evidence codes: IBA biological aspect of ancestor; IEA electronic annotation; ISS sequence or structural similarity

Genes annotated directly (2):
- VARS1 (valyl-tRNA synthetase 1): enables, IEA; IBA
- VARS2 (valyl-tRNA synthetase 2, mitochondrial): enables, IEA; IBA; ISS
